Organism: Homo sapiens
Source: miEAA, GO Annotations indirect mature

microRNAs (35):
- hsa-miR-378c
- hsa-miR-510-3p
- hsa-miR-378f
- hsa-miR-29b-3p
- hsa-miR-23a-5p
- hsa-miR-137-3p
- hsa-miR-145-5p
- hsa-miR-8058
- hsa-miR-4446-5p
- hsa-miR-378i
- hsa-miR-378e
- hsa-miR-193a-3p
- hsa-miR-422a
- hsa-miR-3690
- hsa-miR-3679-3p
- hsa-miR-5009-5p
- hsa-miR-378d
- hsa-miR-378a-3p
- hsa-miR-142-5p
- hsa-miR-378b
- hsa-miR-335-5p
- hsa-miR-153-5p
- hsa-miR-200a-3p
- hsa-miR-378h
- hsa-miR-141-3p
- hsa-miR-23b-5p
- hsa-miR-21-5p
- hsa-miR-148a-3p
- hsa-miR-619-3p
- hsa-miR-3661
- hsa-miR-6826-3p
- hsa-miR-199a-5p
- hsa-miR-375-3p
- hsa-miR-631
- hsa-miR-6832-3p

microRNA set: regulation of timing of catagen (GO:0051794)
